Oxymycterus rufus: curated Gene Ontology annotations
Source: UniProt-GOA
Evidence codes: ISS sequence or structural similarity

mitochondrial inner membrane (cellular component, GO:0005743)
- MT-ND4L (NADH-ubiquinone oxidoreductase chain 4L): located in, ISS

respiratory chain complex I (cellular component, GO:0045271)
- MT-ND4L: part of, ISS

NADH dehydrogenase (ubiquinone) activity (molecular function, GO:0008137)
- MT-ND4L: enables, ISS
